GO term: CAAX-protein geranylgeranyltransferase activity
Species: Macaca mulatta
Database: Gene Ontology annotations
Description: Catalysis of the reaction: geranylgeranyl diphosphate + protein-cysteine = S-geranylgeranyl-protein + diphosphate. This reaction is the formation of a thioether linkage between the C-1 atom of the geranylgeranyl group and a cysteine residue fourth from the C-terminus of the protein. The protein substrates have the C-terminal sequence CA1A2X, where the terminal residue, X, is preferably leucine and A2 should not be aromatic. Known substrates include most g-subunits of heterotrimeric G proteins and Ras-related GTPases such as members of the Ras and Rac/Rho families.
Identifier: GO:0004662
Synonyms: geranylgeranyl-diphosphate:protein-cysteine geranyltransferase activity; geranylgeranyltransferase type I activity; GGTase-I activity; GGTaseI activity
Parent terms: is a protein geranylgeranyltransferase activity
Aspect: molecular function
Evidence codes: IEA electronic annotation

Genes annotated directly (3):
- HOOK3 (hook microtubule tethering protein 3): enables, IEA
- FNTA (farnesyltransferase, CAAX box, subunit alpha): enables, IEA
- PGGT1B (protein geranylgeranyltransferase type I subunit beta): enables, IEA | contributes to, IEA
